PMC8933915-12935 2022 2542 MOESM7 ESM.xlsx-unique Genes MDA MET Vs MDA CTR-Unnamed 31 MET
Homo sapiens, Enrichr library Rummagene kinases

Study: PMC8933915
Set type: gene sets mined from supplementary tables of open-access papers
Resource: https://rummagene.com/

Genes (183):
SPRTN SF3B4 MKKS TADA2A VANGL1 NUP62 SLC25A24 SNAI2 ALG6 ORC6 ZNF490 ZNF484 ADGRD1 MRFAP1 ZNF12 RAB28 YAE1 NPAT THAP7 POLR3B MRM2 PRMT6 CYP2R1 TRAPPC10 NOL11
PIGW CTAGE9 PDF TRMT6 LSG1 ADAMTS12 PTRH2 ZNF780B MRPL1 DCP1B ZNF354C TAS2R20 RBAK HYLS1 NDUFA10 PTER EXOSC2 THAP11 TARDBP CTAGE1 AGGF1 ALG1 CAVIN2 GDPGP1 ZNF670
CPTP ATRIP NIPAL1 SETMAR WDR5B PKD2 KCNQ5 ZFP82 GINS3 NSRP1 ZNF90 LANCL2 ZC3H4 CSK SLC45A4 PRKACB XRCC2 DGCR8 TM4SF19 CTAGE15 EIF5 DOLK NIFK TRAM2 SLC30A6
ALG1L2 BRCA1 SRSF1 FAIM FAM111A PDPR EPC2 UMPS ZNF728 TBX2 VAPB CTAGE8 PHF23 LACTB2 ZNF268 NOL6 THEM4 PPP1R10 TAS2R36 GCC2 UTP4 MTFR1 ZNF716 ZNF804A CTPS1
NCOA5 MIA2 SETD1A MGST1 CCNE2 SLC35E3 RIPK1 HNRNPM CYSRT1 ZNF732 ZNF600 NKAPD1 HGH1 CCDC150 TAS2R43 RNF220 SACS AIMP2 PRIMPOL SETX NOL9 WDCP NOP58 SMARCAD1 TAS2R33
RIBC2 CTAGE6 CCNF ZNF780A TAS2R50 ROCK2 CLP1 ZNF718 TRAK2 NRP1 ZNF35 ARHGAP31 FOXRED2 ZNF117 GPR52 TM2D2 ZNF726 NOP56 TAS2R30 ZNF708 ZC3HAV1 CTAGE4 POLR1A TAS2R31 TAS2R45
CWF19L1 ERG AP5M1 RIF1 ASNSD1 PRIM1 STARD7 ZNF493 INTS5 CENPN LGALS2 MRFAP1L1 TIPIN ZNF367 MRPL15 ARHGEF39 TAS2R46 ATPSCKMT TOE1 CENPO IMP3 ZNF595 SKA3 SPC25 EED
POLR3H CENPE CHAMP1 DCLRE1C TAS2R19 ZNF239 TRIM27 COA7
